GO0043296 apical junction complex
Homo sapiens, miEAA, miRWalk GO mature

microRNAs (26):
- hsa-miR-133a-3p
- hsa-miR-200c-3p
- hsa-miR-375-3p
- hsa-miR-320c
- hsa-miR-335-5p
- hsa-miR-26b-5p
- hsa-miR-30c-5p
- hsa-mir-31
- hsa-miR-146b-5p
- hsa-miR-193b-3p
- hsa-miR-31-5p
- hsa-miR-9-5p
- hsa-miR-185-5p
- hsa-miR-124-3p
- hsa-miR-31-3p
- hsa-miR-615-3p
- hsa-miR-138-5p
- hsa-miR-324-3p
- hsa-miR-221-3p
- hsa-miR-25-3p
- hsa-let-7b-5p
- hsa-miR-17-5p
- hsa-miR-122-5p
- hsa-miR-212-3p
- hsa-miR-101-3p
- hsa-miR-155-5p
